ATOH8 (Homo sapiens): relations recorded in curated interaction databases

ATOH8 interacts with CYP3A5 (IntAct/BioGRID) [PMID 21988832]; PPP3CB (IntAct) [PMID 26496921]; PPP3CC (IntAct) [PMID 26496921]; TCF3 (BioGRID) [PMID 22354994].